Organism: Homo sapiens
Source: Enrichr library GWAS Catalog 2025
Set type: genes mapped to variants associated with a trait
Resource: https://www.ebi.ac.uk/gwas

Genes (13):
ANKEF1 BLTP3A CNTN6 GCKR GRB14 IGF1 IRS1 LYPLAL1 MAP3K1 PDGFC PPARG PPP1R3B TCF7L2

Gene list: FASTING BLOOD INSULIN
